Organism: Homo sapiens
Source: Harmonizome dataset DisGeNET Gene-Disease Associations
Set type: disease
Association: gene-disease associations curated from genetic association studies
Measurement: genetic association by data aggregation from genome-wide association and other genetic association studies

Genes (621):
LIG4, KALRN, HSPA4, ADRB1, NAV3, BDNF, GHRL, NRGN, PEX19, SLC1A3, KEAP1, IFNG, BMP5, IGFBP7, CCKAR, MAPK3, HSPA12A, TBC1D9, FLOT1, VCAM1, PEA15, TLR7, GPRC5D, ADIPOQ, IL19,
PSMA2, SIGMAR1, ERBB2, PRKCG, UCHL1, SMUG1, BMP1, MSRA, HSPA1B, IGF1R, CCL11, DLG2, DRD5, TNKS, TIMM8A, NR1D1, IL2RA, FGFR1, SLC5A7, GPR158, GFAP, ACE, GABRA3, HTR7, NRG1,
IGFBP2, IFNA1, PGC, APOE, TYK2, CAMK2A, RAPH1, PDE4A, GDNF, HDAC2, RXFP3, ATF7IP, SLC2A1, SERPINE1, ENDOU, MCTP2, HDAC5, OXTR, PROKR2, GPR50, MC1R, HPSE, TOMM40, SP4, CNR1,
NRG3, DIXDC1, SIT1, PDE11A, GLT8D1, OPRM1, CSF3, TNFRSF1B, FBN2, DLX4, OPN4, MAOA, HTR3B, GRM1, GCH1, C4orf33, DGKH, PHF3, KYAT1, MAP2K1, CAT, MORC1, GRM5, CXCL10, TPT1,
GPER1, GABBR1, DEFA1B, BHLHE40, VIP, PLAU, DRD2, PDE9A, TIMELESS, NR3C1, LRP1, SLC6A3, PINK1, ERBB4, HP, SST, DOCK4, PDLIM5, CSE1L, ACSM1, EIF4EBP1, ABCC1, CYP2C9, MYT1L, ELAVL2,
HCN1, ADRA1A, FADS2, TEP1, TDO2, VLDLR, MAOB, FOXP2, BDKRB1, CAVIN3, IL17A, KMT2A, VGF, CRYZ, PCLO, AKAP8, LSAMP, GLO1, CELF4, TFAP2D, GRIA2, BMP7, DAOA, DRD3, TEF,
ACP1, FTO, THOP1, EHD3, MED12, DCC, SLC6A13, NGF, MDGA1, LHPP, B3GAT1, MTHFR, CDKN2A, KCNK2, ZNF93, GPM6A, PARP15, ZNF804A, TNC, TFCP2, ARHGEF3, CDK9, NTSR1, CAMP, P2RX7,
GRM3, NCS1, GAD1, FGF13, SGK1, GRIA1, LEP, TMEM161B, ABO, WASF2, POU3F1, ANKK1, ANPEP, NLK, SNAP25, GAD2, XKR6, RAPGEF5, PSMB4, CRHR2, EGF, WASF3, DEFA1, CSF2RB, IL1B,
NPY2R, GALR2, GAL, NPAS3, DISC1, SLC1A1, CCN2, LDAF1, HSPA1A, COMMD3, HPGDS, NR1H2, OR10A4, NCAM1, ESR1, IDO1, IL20, NOS1, PTX3, PCDH9, RLN3, KMO, HIF1A, GRM7, SLIT3,
APAF1, CRY1, GRK2, REM1, DDIT4, MT-CO2, GMIP, HSP90AA1, QKI, TRD, GNB3, CCND1, CTNND2, ITIH1, FBN1, PLCB4, FGF2, FTL, PDIA3, NTRK3, AR, FOS, CRHR1, HTR3A, KDR,
NCAN, FTH1, LDHA, FHIT, DTNBP1, ADAR, RNF41, ZHX3, KCNK10, OPCML, SEC24C, RPL34, TYMS, AVP, HTR2C, NLGN2, AVPR1B, AQP4, MMP8, PYCARD, GJA1, ASPNAT, GSK3B, MCF2L, ZBTB20,
DVL3, GRIA4, TH, DGKG, ISG20, LRP8, TAL1, CADM1, CC2D1A, KHSRP, ZSCAN31, MSH3, AANAT, DUSP1, ENO2, SRRT, CNTN5, SLC6A15, HTR1A, SPSB4, SOD1, ADRB3, GRAP2, CRP, PROK2,
CRH, GLUL, HSPA1L, SEMA3A, PDYN, ADRA2A, SIRT1, ARSA, IL6R, HOMER1, PARP14, TOX2, SLC1A2, RGS4, INS, NDUFV1, PLG, DEFB1, M6PR, GRK5, CLSTN2, TESC, PHF21B, IL1R1, ALB,
CLOCK, CCL22, CREB1, CBX5, CHRM2, PLAT, LTA, PAEP, BHLHE41, ADAMTS16, IGFBPL1, PRL, CNP, RAC1, CRHBP, CDYL, CD160, HTR6, CMYA5, RASGRF2, SSPN, TPH2, NTM, TNIP3, IRF7,
ABI3BP, WFS1, BAZ1A, PLA2G2A, TRH, GABPA, IFNA13, FUS, IL6, TG, CREM, CUX1, SELP, STAR, IL2, YWHAE, NTRK2, UTRN, HTR1B, CNTNAP2, HTT, PSIP1, PRNP, CYP2D6, PRIMA1,
NQO1, SLC1A6, SSTR5, OXT, NPY, HAP1, ADAMTS10, DCANP1, IL1A, OAS2, DLG4, GCHFR, S100A10, PTGDS, LPGAT1, AMACR, SLC18A2, AHR, CDH7, GABBR2, DST, IGFBP1, SNX29, GRM4, ERICH3,
SGSM3, CSTF3, CRY2, NGFR, HLF, REN, PPP1R2C, CREBBP, IFNA2, PAWR, ANK3, SLCO6A1, CCL24, TNFSF12, CXCL5, TNF, NEGR1, BCL2, FREM3, SAGE1, TNFSF12-TNFSF13, TRPC7, CSF2, ZBTB16, GRM8,
IKBKE, FKBP5, MIXL1, ELK3, TNKS2, DLG3, POMC, SLC17A6, TCF4, S100A12, HDAC9, EPHB1, ABCB1, SLC6A2, HTR4, MIF, VDR, SMPD1, PRKCB, SRRM4, RFESD, ADCY7, IL1RN, GRIK4, SNED1,
SYNE1, LAMC2, HTR2A, MECP2, CHRNA4, ADCY5, HCRT, KYNU, ATP5MK, SOX9, GLRA3, IL24, CARTPT, NOX1, COMT, SNCA, MTOR, APRT, CACNA2D1, ENPEP, ESRRB, CTLA4, SAT1, DRD4, REEP5,
TSNAX, RELN, CALCA, ADARB1, MFAP1, MAP2, TGFB1, NLRP3, OGN, PTPRR, DRD1, NPAS2, TAC1, GABRA6, METTL3, MET, DDC, GATA1, NR3C2, SLC22A16, ESR2, CFH, EDEM1, PDLIM7, GSK3A,
SEC11A, FOXD3, IL10, FKBP4, FMR1, OPRK1, KL, BDKRB2, IL2RB, EPO, FAAH, EDN1, NFE2L2, IGF1, FYB1, CCL2, BCR, ERBB3, LRP2, VEGFA, DBH, NDST3, SYN2, NUP98, GNB1,
SIGLEC7, CACNB2, TACR1, S100B, KPNA3, UCN, IFNL3, TCF3, SLC6A4, CSNK1E, NVL, NPY1R, KSR2, MTERF4, SORT1, CDK5, MMP7, ADORA2A, LINC02210-CRHR1, SLC38A7, MDM4, PEBP1, TERT, UCN3, CASP1,
GRIA3, NR4A2, ARTN, EXOSC6, WWC1, HTR5A, TNFAIP3, EMP1, WDR26, PON1, PDE4B, ABCA13, CYP2C19, NOS3, ADCYAP1, IL11, LRFN5, OPN1SW, BCL9, NUCB2, PVALB, PCNT, CD34, VAMP2, CDC42BPB,
KYAT3, PLCB1, NANOS3, PTGS2, XBP1, TBX21, ARRB1, ADAMTS6, DEAF1, PER3, ACSL4, HCLS1, SIAE, PFKFB3, GDE1, PLEKHM1, MPO, GNB1L, EYS, LMX1B, FADS1, NEFL, CHRM3, LBP, TUSC3,
EGFR, NTF3, ADCYAP1R1, TPH1, CAD, NDUFV2, GLS, ATP7B, EIF4B, GRIN2B, CBLIF, NELL1, TSPO, BRD2, ITIH3, SLC1A7, APBB2, CSNK1D, PROM1, CACNA1C, CNR2

Gene list: Unipolar Depression
Form of depression in those MIDDLE AGE with feelings of ANXIETY.. An affective disorder manifested by either a dysphoric mood or loss of interest or pleasure in usual activities. The mood disturbance is prominent and relatively persistent.|Depressive states usually of moderate intensity in contrast with major depression present in neurotic and psychotic disorders.|Marked depression appearing in the involution period and characterized by hallucinations, delusions, paranoia, and agitation.|Severe mental disorder with onset in MIDDLE AGE, marked by withdrawl, abnormal affect, disturbed intellectual processes, and there may be regression. (Experimental Factor Ontology, EFO_0003761)
Link: https://www.disgenet.org/browser/0/1/0/C4017088
